GO term: O-phosphoseryl-tRNA(Sec) selenium transferase activity
Species: Dictyostelium discoideum
Database: Gene Ontology annotations
Description: Catalysis of the reaction: O-phospho-L-seryl-tRNA(Sec) + selenophosphate + H2O = L-selenocysteinyl-tRNA(Sec) + 2 phosphate.
Identifier: GO:0098621
Synonyms: O-phospho-L-seryl-tRNA(Sec):L-selenocysteinyl-tRNA synthase; O-phosphoseryl-tRNA:selenocysteinyl-tRNA synthase; phosphoseryl-selenocysteinyl-tRNA selenium transferase activity; SepSecS
Parent terms: is a selenotransferase activity; is a catalytic activity, acting on a tRNA
Aspect: molecular function
Evidence codes: IEA electronic annotation; ISS sequence or structural similarity

Genes annotated directly (1):
- sepsecs (O-phosphoseryl-tRNA selenium transferase): enables, IEA; ISS
